microRNA set: Tdg
Species: Mus musculus
Database: miEAA, TransmiR Transcription factors precursor

microRNAs (3):
mmu-mir-101c, mmu-mir-5620, mmu-mir-6236
